Organism: Xenopus laevis
Source: Gene Ontology annotations
Aspect: biological process
Evidence codes: IEA electronic annotation

Genes annotated directly: acts upstream of or within, IEA (24):
aacs.L, ehhadh.S, hadha.L, acsl6.L, hadha.S, naaal.L, aacs.S, acoxl.L, cryl1.L, acsl5.L, crata.L, acadsb.L, acox3.L, cryl1.S, hadh.L, acot12.L, naaa.L, acox2.L, acsl1.L, acox1.S, acox1.L, asah1.L, acsl1.S, acad9.S

Further genes annotated to more specific terms (63):
aasdhppt.S abcd1.L abcd1.S abcd2.L abcd2.S acaca.S acadl.L acadm.L acadm.S acadvl.L acat1.L acat1.S acsf3.S cpt1al.L cpt1b.L cpt2.L cpt2.S decr2.L ech1.L echs1.L elovl1.L elovl1.S elovl2.L elovl2.S elovl4.S
elovl5.L elovl5.S elovl7.L elovl7.S etfb.L fads1.L fads1.S fads2.L fads2.S fasn.L hacd1.L hacd1.S hacd2.S hacd3.L hacd3.S hacd4.L hacl1.L hsd17b12.L hsd17b12.S hsd17b4.L ilvbl lias.S mcat.L mcat.S mlycd.S
ndufab1.S olah.L oxsm.S pccb.L pccb.S phyh.L phyh.S prxl2b.L ptges2.L ptgr2.S ptgs1.S ptgs2.L ptgs2.S

GO term: fatty acid metabolic process
The chemical reactions and pathways involving fatty acids, aliphatic monocarboxylic acids liberated from naturally occurring fats and oils by hydrolysis.
Identifier: GO:0006631
Synonyms: fatty acid metabolism
Parent terms: is a lipid metabolic process; is a monocarboxylic acid metabolic process
Child terms with annotated genes: very long-chain fatty acid metabolic process (13); long-chain fatty acid metabolic process (1); fatty acid biosynthetic process (37); fatty acid catabolic process (29); lipoate metabolic process (1); fatty acid oxidation (25); unsaturated fatty acid metabolic process (19); medium-chain fatty acid metabolic process (3)
